Relations of Homo sapiens CLSTN3 in curated interaction databases, through Pathway Commons

CLSTN3 interacts with ADAM30 (BioGRID) [PMID 33961781]; ADAMTS12 (BioGRID) [PMID 33961781]; APBA2 (HPRD) [PMID 12972431]; APBA3 (BioGRID) [PMID 33961781]; APEX1 (BioGRID) [PMID 28986522]; APOE (IntAct) [PMID 26213366]; APOM (BioGRID) [PMID 33961781]; ASIC4 (BioGRID) [PMID 33961781]; B3GAT2 (BioGRID) [PMID 33961781]; B3GNT3 (BioGRID) [PMID 33961781]; CA14 (BioGRID) [PMID 33961781]; CBLN4 (BioGRID) [PMID 33961781]; CD1A (BioGRID) [PMID 33961781]; CDHR4 (BioGRID) [PMID 33961781]; CFC1 (BioGRID) [PMID 33961781]; CGB3 (BioGRID) [PMID 33961781]; CGB5 (BioGRID) [PMID 33961781]; CGB8 (BioGRID) [PMID 33961781]; CHST8 (BioGRID) [PMID 33961781]; CLEC12B (BioGRID) [PMID 33961781]; CLEC2B (BioGRID) [PMID 33961781]; CLEC2D (BioGRID) [PMID 33961781]; CMA1 (BioGRID) [PMID 33961781]; CMTM7 (IntAct/BioGRID) [PMID 32296183]; CNTNAP3 (BioGRID) [PMID 33961781].
CLSTN3 interacts with CTSG (BioGRID) [PMID 33961781]; ECEL1 (BioGRID) [PMID 33961781]; EDN3 (BioGRID) [PMID 33961781]; GPIHBP1 (BioGRID) [PMID 33961781]; GXYLT1 (BioGRID) [PMID 33961781]; GZMH (BioGRID) [PMID 33961781]; HLA-C (BioGRID) [PMID 33961781]; HLA-DQB1 (BioGRID) [PMID 33961781]; HLA-DRB1 (BioGRID) [PMID 33961781]; HLA-DRB3 (BioGRID) [PMID 33961781]; HLA-G (BioGRID) [PMID 33961781]; ITM2C (BioGRID) [PMID 33961781]; KLK15 (BioGRID) [PMID 33961781]; KLK5 (BioGRID) [PMID 33961781]; LMBR1L (BioGRID) [PMID 31073040]; LY86 (BioGRID) [PMID 33961781]; MAL (IntAct/BioGRID) [PMID 32296183]; NKG7 (IntAct/BioGRID) [PMID 32296183]; NRSN1 (BioGRID) [PMID 33961781]; NXF1 (BioGRID) [PMID 22658674]; OLFM4 (IntAct/BioGRID) [PMID 32296183]; P2RX2 (BioGRID) [PMID 33961781]; PCDHB7 (BioGRID) [PMID 33961781]; PGAP2 (IntAct/BioGRID) [PMID 32296183]; PRG2 (BioGRID) [PMID 33961781].
CLSTN3 interacts with RSPH1 (IntAct) [PMID 35914814]; SCNN1D (IntAct/BioGRID) [PMID 28514442, 33961781]; SDF2L1 (BioGRID) [PMID 33961781]; SFTPC (BioGRID) [PMID 33961781]; ST3GAL4 (BioGRID) [PMID 33961781]; ST8SIA4 (IntAct/BioGRID) [PMID 28514442, 33961781]; ST8SIA5 (BioGRID) [PMID 33961781]; TCTN2 (IntAct/BioGRID) [PMID 28514442, 33961781]; TGOLN2 (BioGRID) [PMID 35696571]; TMEM106A (BioGRID) [PMID 33961781]; TMEM107 (IntAct/BioGRID) [PMID 32296183]; TMEM54 (IntAct/BioGRID) [PMID 32296183]; TMEM97 (IntAct/BioGRID) [PMID 32296183]; TNFSF13 (BioGRID) [PMID 33961781]; TRAM1L1 (IntAct/BioGRID) [PMID 32296183]; TRGV3 (BioGRID) [PMID 33961781]; UPK2 (BioGRID) [PMID 33961781]; UQCC1 (BioGRID) [PMID 33961781]; ZDHHC22 (IntAct/BioGRID) [PMID 32296183].